Relations of Homo sapiens ZPBP2 in curated interaction databases, through Pathway Commons

ZPBP2 interacts with CRELD2 (BioGRID) [PMID 26186194]; FRAS1 (BioGRID) [PMID 26186194]; FSTL1 (IntAct/BioGRID) [PMID 28514442]; HSPA5 (BioGRID) [PMID 33961781]; IL17RA (IntAct/BioGRID) [PMID 28514442]; LRP11 (BioGRID) [PMID 26186194]; MSLN (BioGRID) [PMID 33961781]; NOMO1 (BioGRID) [PMID 33961781]; NPTX1 (IntAct/BioGRID) [PMID 26186194, 28514442, 33961781]; OS9 (IntAct/BioGRID) [PMID 26186194, 28514442]; PALM (BioGRID) [PMID 33961781]; PDF (BioGRID) [PMID 26186194]; PPP1R1A (IntAct/BioGRID) [PMID 26186194, 28514442, 33961781]; PROS1 (IntAct/BioGRID) [PMID 26186194, 28514442, 33961781]; RBM12 (BioGRID) [PMID 33961781]; SEL1L (IntAct/BioGRID) [PMID 28514442, 33961781]; SMPDL3B (BioGRID) [PMID 33961781]; TUBB8 (IntAct/BioGRID) [PMID 26186194, 28514442, 33961781]; YES1 (BioGRID) [PMID 33961781]; ZNF146 (IntAct/BioGRID) [PMID 26186194, 28514442, 33961781].